HESX1 (HESX homeobox 1)
Homo sapiens, ChEA3 tissue library, circulatory

Content: genes co-expressed with the factor in samples of this tissue

Co-expressed genes (300):
CATSPERQ, IL22RA1, HENMT1, RBM11, FAM156B, CYP4F29P, USP43, RECQL4, AKR7A3, TP73, CDC42BPG, PAX2, CAPSL, RP11-501C14.7, CSPG5, UGT2B7, NELFCD, ARHGEF16, ZIC2, RP4-800M22.1, LRTM2, ZBED10P, PHF21B, MAD2L2, ADGRB1,
TERT, SEPTIN14P12, ACY3, NEUROG2, SPMAP2, TMEM89, ENO1, AC016292.3, RP13-644M16.5, KIF2C, NMD3P1, MT1JP, LARGE2, LSR, SLC26A10P, S100A2, UCN2, RHEBL1, MYBL2, MANEAL, MNX1, HMSD, DFFBP1, E2F1, CD70,
DDX27, TUBB8P7, DRC10, SPDEF, NCOR1P1, SPINT2, RIPPLY2, TRAIP, PKMYT1, RP1-228P16.1, HMGB2P1, LRRN4, FBXO2, FAHD2B, ATOH7, KIAA0319, NETO1, MCIDAS, NBEAP3, SLC48A1, ATP5MC1P4, BCL2L12, GSS, NOTUM, CDCA5,
KHDC1L, TIGD3, HSD17B10, CHMP1A, DDX19B, CA10, FAM81A, CDT1, AP1M2, C1QL1, PCNA, SNRPB, BEGAIN, HMCES, GREP1, LY6K, RP11-22B23.1, KREMEN2, PKP3, PRSS22, RBFA, OTX1, RP1-34B20.4, PRR5-ARHGAP8, DNAI1,
PDZD4, CCNO, LHX1, ACTR5, UBE2FP1, BRSK2, GPRIN1, KCTD14, KRT8, DLX1, TRIML1, H2AB2, RASGEF1C, PDZK1IP1, NMU, C1QL4, TRIP13, LA16C-60H5.7, CLDN9, HOXC13, APOBEC3B, RALY, MT1E, GPR3, NCAPH2,
RARRES2P6, TINAG, STRA13, FBXL16, RP11-109N23.6, SLC35H1, ZBED2, GRIN2C, SUV39H1, KRT32, DKKL1, CCNE1, ROPN1L, RHOV, CORT, CAMSAP3, RIPK4, UBE2S, CTD-2545M3.6, RIMS3, PLP2, RP11-350O14.18, UBE2C, ADRM1, ADM5,
ASPNAT, CLPTM1L, HUS1B, PIMREG, S100A6, KIRREL2, TMEM191B, CTB-54O9.9, RAB19, DDR1, TUBB8B, E2F2, CATSPERZ, SSRP1, GPRC5D, PFN1, GALNT14, COCH, MAPK8IP2, SPDYE17, WDR62, TK1, DBNDD2, TOMM40, VSTM1,
NUDT1, ALKBH2, RP11-788A1.1, MATN4, GRB7, ZNF602P, PQBP1, COPS3, CLPSL2, FAM241B, BRD9, DMKN, TMEM52, AIFM1, RPL8, ACOT1, DDX11, CTNNBL1, ARF5, ZNF593, HOXD11, IFNLR1, MVD, H2AB3, RTN4R,
CTC-448F2.6, ABCC6P2, CYC1, RP11-173M1.5, ACAA2, TROAP, IDH3B, BAIAP2L1, AC007325.4, CLDN1, SACK1B, SSTR5, CTSV, PSRC1, CDCA8, ACD, PAQR4, NSUN5, RPS6KA1, DKC1, ENTR1, XK, MCM7, HSPBP1, LAS1L,
ENTPD2, SLC29A2, MRGBP, CENPH, CNTROB, NUP85, DROSHA, SLCO4A1, F8A1, RP11-392E22.9, COQ3, RP11-392E22.5, GAD1, CNFN, S100A13, RAP1GAP, MRPS15, PRPF6, MND1, PAFAH1B3, FAM209A, B4GALNT1, ATAD3A, C19orf33, HES6,
PROC, EPHA6, DNTTIP1, AC090945.1, SMYD5, DDX12P, DUSP9, CDC20, BOP1, SYT8, GJB3, NOP56, AC138645.1, ELFN1, KRT16, ERI3, PDF, H2AX, PDRG1, NDUFS3, WRAP53, TBC1D3H, MTFR2, SFN, NME2,
PPIH, TTC23L, C19orf48P, TRIM7, CIB2, DISP3, AHCY, CTAGE8, FANCA, RRP9, MRPL37, CDRT15P10, TRAF4, MST1R, INSM2, TIMM17B, PPFIA3, HNF1B, TTC9B, PLK1, PAIP1, ITPKA, CTD-2331H12.5, ECI1, CFAP144
